Septal Hypertrophy
Homo sapiens, Harmonizome dataset DisGeNET Gene-Disease Associations

Link: https://www.disgenet.org/browser/0/1/0/C0442887
Set type: disease
Association: gene-disease associations curated from genetic association studies
Measurement: genetic association by data aggregation from genome-wide association and other genetic association studies

Genes (10):
- PTPN11 (protein tyrosine phosphatase non-receptor type 11)
- REN (renin)
- FSD1 (fibronectin type III and SPRY domain containing 1)
- MYBPC3 (myosin binding protein C3)
- CCN1 (cellular communication network factor 1)
- LEP (leptin)
- VEGFA (vascular endothelial growth factor A)
- FSD1L (fibronectin type III and SPRY domain containing 1 like)
- TNNC1 (troponin C1, slow skeletal and cardiac type)
- HIF1A (hypoxia inducible factor 1 subunit alpha)
